microRNA set: protein deacetylation
Species: Mus musculus
Database: miEAA, miRPathDB GO Biological process mature

microRNAs (1):
- mmu-miR-2861
